Organism: Candidozyma auris
Source: Gene Ontology annotations
Aspect: cellular component
Evidence codes: IEA electronic annotation

Genes annotated directly (1):
- CJI97_000059: part of, IEA

GO term: mitochondrial outer membrane translocase complex
A large complex of the mitochondrial outer membrane that mediates transport of proteins into all mitochondrial compartments.
Identifier: GO:0005742
Synonyms: mitochondrion outer membrane translocase complex
Parent terms: is a outer mitochondrial membrane protein complex
